Organism: Bos taurus
Source: Gene Ontology annotations
Aspect: cellular component
Evidence codes: IEA electronic annotation

Genes annotated directly (1):
- TRAF2 (TNF receptor associated factor 2): part of, IEA

GO term: TRAF2-GSTP1 complex
A protein complex comprising tumor necrosis factor (TNF) receptor-associated factor 2 (TRAF2) and glutathione S-transferase pi 1 (GSTP1). This complex is thought to disrupt the TNF signaling cascade, thus down-regulating inflammatory responses.
Identifier: GO:0097057
Parent terms: is a protein-containing complex
